300 proteins up-regualated at 8h in SARS-CoV-2 infected cells from Bouhaddou et al. 2020
Homo sapiens, Enrichr library COVID-19 Related Gene Sets 2021

Set type: gene sets from coronavirus studies: infection signatures, host interactors and screen hits
Resource: https://maayanlab.cloud/covid19/

Genes (295):
XPC, RBBP7, PLCB3, PDCL3, ZBTB7A, DPF2, HDAC2, PACSIN3, KIAA0930, ABCF1, RNASEH1, RRBP1, DPYSL2, EFR3A, MCM7, CYBRD1, BCLAF1, SAE1, BOD1L1, SRF, RAI14, KIF1A, USP39, RPL22L1, RREB1,
SRRM2, TNFAIP1, CDC42BPB, TP53BP1, SLC4A1AP, NOP56, RNF2, RALY, LIN37, GPATCH8, SSRP1, KDM2A, DKC1, BRD1, WIZ, ARRB1, RPS28, NPM1, GTPBP1, BAZ1B, MAVS, MYH10, CDYL, HIRIP3, RRAS2,
TJP1, SCAF1, FBXO28, HSF1, CHD3, MTCL1, GARS1, MYH9, POLR3E, TXNL1, MACF1, VIRMA, SKP1, SLC18A3, PPIG, RANBP3, PSMD2, RETREG2, PKM, USP28, MFAP1, NMD3, DDX55, BRAF, SLIRP,
MVB12A, MYO18A, SAC3D1, EIF5B, CDK13, DSN1, NUP214, GAPVD1, DPYSL3, SLC26A6, FRA10AC1, RETREG3, IGF2R, CCZ1, EZH2, SAP30L, RSF1, CCZ1B, VPS35, PRP4K, ALDH1A1, HEATR6, YLPM1, FRMD6, MSI1,
RBM17, STK24, SURF2, LRWD1, H2BC11, RBM8A, BIVM, CNOT12, SCAF11, HMGA1, ZNF830, EEF2, SYNE2, NUP98, SPTBN1, PLEC, CWC22, RAD50, HSPB1, TIMELESS, GTF3C4, OSTF1, PML, ZNF316, PLEKHA5,
WDR70, MYBBP1A, CDC26, ANP32D, PYGL, AKAP12, HERC2, LARP4B, PTDSS1, EZR, ERCC5, BOP1, CDH6, SLC16A1, WDR55, BYSL, RBM10, MCM4, MDC1, ZMYND8, LARP1, TMPO, NIBAN1, DNTTIP1, DDX24,
HSP90AB1, TBC1D14, KTN1, CDK12, TOP2A, ING5, PGRMC1, LEO1, SNIP1, EEPD1, ASAP1, RBM34, KIAA1143, BZW1, CLASP1, WDR13, TAF12, KAT5, SORT1, PTK7, RCC1, EIF4G1, SF3B2, USF1, MADD,
OXSR1, GPSM1, LBR, DDX41, NCAPG, RALGAPA2, CCNH, STARD13, TFPT, HNRNPA2B1, MPHOSPH10, RABGAP1, KDM2B, ILF3, FKBP5, PDS5B, HDAC1, CCDC12, NUMA1, SUPT6H, IWS1, SYNGR2, HNRNPUL1, PTPN12, RSL1D1,
PPIA, IRF2BP1, USO1, DDX18, HNRNPK, PHF6, ATG2B, HUWE1, SPIRE2, TOR1AIP1, SUZ12, CHD1, MAP1B, PRPF6, PPP1R18, ZBTB21, BCKDHA, PCBD1, VGF, TRIP12, RANBP2, TLN1, STK10, SSB, PCF11,
WDHD1, TKT, TJAP1, STK25, RPL29, AEBP2, EIF2AK4, UBAC1, FNBP1L, ELAC2, PUM2, KIF23, SACK1D, SPIRE1, NT5C2, CDK1, SRRM1, CD2BP2, HECTD1, SUV39H2, SEPTIN2, SETD2, SORBS1, SLC4A2, RAPH1,
RERE, RBM15, UBXN7, NUCKS1, ARHGEF28, PPP6R3, IFI16, OGFR, MAP3K2, ATP13A3, PSMA3, CPSF3, VCL, THRAP3, NKTR, ACIN1, EI24, LARP7, MATR3, OSBPL10, STK4, RRP7A, STK3, PEA15, MAP3K1,
PDCD5, GBF1, MLLT1, UTP20, DNMT1, SUGP1, SQSTM1, CTNNA1, NAP1L4, CEBPZ, POU2F1, PRR14, PRKDC, CTR9, SAFB, ZMYM2, PID1, PPIL4, SAP30, PPM1B
